# CCUGAAU

Organism: Homo sapiens
Source: miEAA, miRBase Seed family mature

microRNAs (1):
hsa-miR-3140-5p
